PD230280
Homo sapiens, Probes & Drugs

Targets (8):
- MAPK1 (mitogen-activated protein kinase 1): biochemical pActivity 4.5
- MAPT (microtubule associated protein tau): biochemical pActivity 4.9
- LEF: biochemical pActivity 5.7
- KMT2A (lysine methyltransferase 2A): biochemical pActivity 5.5
- FTL (ferritin light chain): biochemical pActivity 5.4
- MEN1 (menin 1): biochemical pActivity 5.5
- RORC (RAR related orphan receptor C): biochemical pActivity 4.45
- NPSR1 (neuropeptide S receptor 1): biochemical pActivity 5.0
